Organism: Homo sapiens
Source: DisGeNET, curated associations
Class: Anatomical Abnormality

Associated genes (5):
- DHPS (deoxyhypusine synthase): score 0.30; GENOMICS_ENGLAND; 1 papers
- DYNC1I2 (dynein cytoplasmic 1 intermediate chain 2): score 0.30; GENOMICS_ENGLAND; 1 papers
- TMEM94 (transmembrane protein 94): score 0.30; GENOMICS_ENGLAND; 1 papers
- STAG2 (STAG2 cohesin complex component): score 0.30; GENOMICS_ENGLAND; 1 papers
- ZMIZ1 (zinc finger MIZ-type containing 1): score 0.30; GENOMICS_ENGLAND; 2 papers

Disease: Abnormality of head or neck
UMLS: C4021817
